Tooth agenesis
Homo sapiens, Enrichr library Jensen DISEASES

Set type: genes associated with a disease
Resource: http://diseases.jensenlab.org/

Genes (39):
AXIN2 BCOR BMP4 DLX1 DLX2 DLX3 DSPP EDA EDAR EDARADD ENAM FGF3 GTF3C3 HSA-MIR-1273D HSA-MIR-4639-5P IKBKG IRF6 LCE5A LHX6 MIR586 MMP20 MMP25 MSX1 NHLH1 OSR2
PAX9 PITX2 POLR3A POLR3B SATB2 SUPT3H TBX22 TGFA THSD7B TMEM54 TP63 WNT10A WNT10B ZNF22
